GO term: ribonuclease P RNA binding
Species: Dictyostelium discoideum
Database: Gene Ontology annotations
Description: Binding to RNA subunit of ribonuclease P.
Identifier: GO:0033204
Synonyms: RNase P RNA binding
Parent terms: is a RNA binding
Aspect: molecular function
Evidence codes: IBA biological aspect of ancestor; IDA direct assay; IEA electronic annotation; IPI physical interaction

Genes annotated directly (3):
- pop5 (RNase MRP protein subunit): enables, IBA
- drpp30 (RNase MRP protein subunit): enables, IPI with RNAcentral:URS00005CDD41_352472 PMID:17207566
- pop4 (RNase MRP protein subunit): enables, IDA PMID:21087028; IEA; IBA
